# phosphatidylinositol-3,4,5-trisphosphate 5-phosphatase activity

Organism: Aspergillus nidulans FGSC A4
Source: Gene Ontology annotations
Aspect: molecular function
Evidence codes: IEA electronic annotation

1,2-diacyl-sn-glycero-3-phospho-(1D-myo-inositol-3,4,5-trisphosphate) + H2O = 1,2-diacyl-sn-glycero-3-phospho-(1D-myo-inositol-3,4-bisphosphate) + phosphate.

Genes annotated directly (1):
- ANIA_08288 (SacI domain and endonuclease/exonuclease/phosphatase family protein): enables, IEA

Identifier: GO:0034485
Parent terms: is a phosphatidylinositol trisphosphate phosphatase activity; is a phosphatidylinositol phosphate 5-phosphatase activity
